microRNA set: Highly expressed in Lipocyte
Species: Mus musculus
Database: miEAA, Cellular miRNAome Highly expressed mature

microRNAs (12):
- mmu-let-7c-5p
- mmu-let-7f-5p
- mmu-miR-100-5p
- mmu-miR-10a-5p
- mmu-miR-127-3p
- mmu-miR-143-3p
- mmu-miR-21a-5p
- mmu-miR-22-3p
- mmu-miR-26a-5p
- mmu-miR-27a-3p
- mmu-miR-92a-3p
- mmu-miR-99b-5p
